Organism: Homo sapiens
Source: Harmonizome dataset GeneRIF Biological Term Annotations
Set type: biological term
Association: gene-biological term associations from literature-supported statements describing functions of genes
Measurement: association by literature curation

Genes (52):
- AKT1 (AKT serine/threonine kinase 1)
- CCL24 (C-C motif chemokine ligand 24)
- CD274 (CD274 molecule)
- CD68 (CD68 molecule)
- CFTR (CF transmembrane conductance regulator)
- CLTA (clathrin light chain A)
- CSDE1 (cold shock domain containing E1)
- CXCL5 (C-X-C motif chemokine ligand 5)
- EGFR (epidermal growth factor receptor)
- GBF1 (golgi brefeldin A resistant guanine nucleotide exchange factor 1)
- HNRNPA1 (heterogeneous nuclear ribonucleoprotein A1)
- HNRNPD (heterogeneous nuclear ribonucleoprotein D)
- ICAM1 (intercellular adhesion molecule 1)
- IFIH1 (interferon induced with helicase C domain 1)
- IFNB1 (interferon beta 1)
- IFNG (interferon gamma)
- IL17A (interleukin 17A)
- IL18 (interleukin 18)
- IL1A (interleukin 1 alpha)
- IL1B (interleukin 1 beta)
- IL6 (interleukin 6)
- IRF3 (interferon regulatory factor 3)
- ITGAM (integrin subunit alpha M)
- LDLR (low density lipoprotein receptor)
- MAPK1 (mitogen-activated protein kinase 1)
- MAPK3 (mitogen-activated protein kinase 3)
- MGA (MAX dimerization protein MGA)
- MMP9 (matrix metallopeptidase 9)
- MUC5AC (mucin 5AC, oligomeric mucus/gel-forming)
- NFKB1 (nuclear factor kappa B subunit 1)
- NLRC5 (NLR family CARD domain containing 5)
- NLRP3 (NLR family pyrin domain containing 3)
- NUP153 (nucleoporin 153)
- NUP62 (nucleoporin 62)
- PCBP2 (poly(rC) binding protein 2)
- PI4KB (phosphatidylinositol 4-kinase beta)
- PTBP1 (polypyrimidine tract binding protein 1)
- RIGI (RNA sensor RIG-I)
- SCNN1A (sodium channel epithelial 1 subunit alpha)
- SCNN1B (sodium channel epithelial 1 subunit beta)
- SCNN1G (sodium channel epithelial 1 subunit gamma)
- SIGLEC1 (sialic acid binding Ig like lectin 1)
- SMPD1 (sphingomyelin phosphodiesterase 1)
- SYK (spleen associated tyrosine kinase)
- TGFB1 (transforming growth factor beta 1)
- TLR3 (toll like receptor 3)
- TRPA1 (transient receptor potential cation channel subfamily A member 1)
- TRPM8 (transient receptor potential cation channel subfamily M member 8)
- TRPV1 (transient receptor potential cation channel subfamily V member 1)
- VEGFA (vascular endothelial growth factor A)
- VLDLR (very low density lipoprotein receptor)
- XDH (xanthine dehydrogenase)

Set: rhinovirus
